# macroautophagy

Organism: Homo sapiens
Source: Harmonizome dataset GO Biological Process Annotations 2025
Set type: biological process
Association: gene-biological process associations from curated gene annotations
Measurement: association by literature curation

The major inducible pathway for the general turnover of cytoplasmic constituents in eukaryotic cells, it is also responsible for the degradation of active cytoplasmic enzymes and organelles during nutrient starvation. Macroautophagy involves the formation of double-membrane-bounded autophagosomes which enclose the cytoplasmic constituent targeted for degradation in a membrane-bounded structure, which then fuse with the lysosome (or vacuole) releasing a single-membrane-bounded autophagic bodies which are then degraded within the lysosome (or vacuole). Though once thought to be a purely non-selective process, it appears that some types of macroautophagy, e.g. macropexophagy, macromitophagy, may involve selective targeting of the targets to be degraded. (Gene Ontology, GO_0016236)

Genes (163):
TCIRG1, CHMP1B, STAM2, PLEKHM1, TEX264, CHMP4C, WIPI1, VPS33A, EIF2S1, VPS36, TMEM74, PDCD6IP, NIPSNAP2, VPS37C, GABARAP, WDFY3, GABARAPL1, AUP1, PEX5, ZFYVE26, ATG10, VPS37D, UBQLN1, TECPR1, TSG101,
RAB2A, ATG16L2, PIK3R4, STING1, ULK2, LAMP2, DDRGK1, SNF8, KLHL3, CHMP7, ATG13, SPG11, VIPAS39, VPS25, UFM1, PIP4K2A, VPS16, ULK3, MTMR14, SPATA33, VPS37A, AFG2B, ARHGAP26, CTSK, UFC1,
MTMR3, RUBCNL, STBD1, ABI2, RNF103-CHMP3, WDR45B, LIX1L, NIPSNAP1, EPG5, NBR1, ATG2A, CHMP5, CHMP1A, ATG16L1, PIK3C3, VPS41, VTI1A, CLN3, ATG7, PGAM5, ATG14, IRGM, ULK1, VAMP8, STX17,
SNAP29, ATG4A, VPS4B, WIPI2, TAFAZZIN, BNIP3, VPS33B, RB1CC1, UBA5, CHMP2A, CHMP2B, CLEC16A, ATG3, ARMC3, STAM, PHB2, MFSD8, LIX1, VPS28, GABARAPL2, MAP1LC3C, RIMOC1, MVB12A, ATG9B, ATG12,
ZFYVE1, LGALS8, ATM, SNX30, VAMP7, VPS39, ATG4C, LRBA, RETREG1, SNX14, CHMP6, RNF213, MAP1LC3B2, ATG2B, BECN2, ATG5, FUNDC1, ACBD5, HDAC10, TOM1, VTA1, TBK1, ATG4D, UFL1, YOD1,
PIP4K2B, BECN1, CHMP4B, PRKN, VPS4A, UBXN6, SPART, PINK1, SNX7, AMBRA1, WDR81, VCP, PJVK, RAB7A, ATP13A2, ILRUN, RAB3GAP2, EI24, OGT, ATG9A, UVRAG, ARFIP2, TBC1D5, ATG4B, SRC,
VPS37B, RETREG3, PLAA, USP30, HGS, PEX2, ARL8B, CALCOCO2, WDR45, MAP1LC3A, MAP1LC3B, VTI1B, SQSTM1

Link: http://amigo.geneontology.org/amigo/term/GO:0016236
